Organism: Homo sapiens
Source: DGIdb

Targets (5):
- NPC1 (NPC intracellular cholesterol transporter 1): DTC
- SMN2 (survival of motor neuron 2, centromeric): DTC
- RAB9A (RAB9A, member RAS oncogene family): DTC
- SMN1 (survival of motor neuron 1, telomeric): DTC
- ATAD5 (ATPase family AAA domain containing 5): DTC

Compound: NSC-102045
